Proto-oncogene c-Met (MET)
Therapeutic Target Database, successful target

Gene: MET
Synonyms: Tyrosine-protein kinase Met; Scatter factor receptor; SF receptor; Met proto-oncogene tyrosine kinase; Hepatocyte growth factor receptor; HGF/SF receptor; HGF-SF receptor; HGF receptor; C-met; C-Met receptor tyrosine kinase
Class: Kinase
EC number: EC 2.7.10.1
Function: Regulates many physiological processes including proliferation, scattering, morphogenesis and survival. Ligand binding at the cell surface induces autophosphorylation of MET on its intracellular domain that provides docking sites for downstream signaling molecules. Following activation by ligand, interacts with the PI3-kinase subunit PIK3R1, PLCG1, SRC, GRB2, STAT3 or the adapter GAB1. Recruitment of these downstream effectors by MET leads to the activation of several signaling cascades including the RAS-ERK, PI3 kinase-AKT, or PLCgamma-PKC. The RAS-ERK activation is associated with the morphogenetic effects while PI3K/AKT coordinates prosurvival effects. During embryonic development, MET signaling plays a role in gastrulation, development and migration of muscles and neuronal precursors, angiogenesis and kidney formation. In adults, participates in wound healing as well as organ regeneration and tissue remodeling. Promotes also differentiation and proliferation of hematopoietic cells. May regulate cortical bone osteogenesis. Receptor tyrosine kinase that transduces signals from the extracellular matrix into the cytoplasm by binding to hepatocyte growth factor/HGF ligand.

Drugs by highest clinical status
Approved: Capmatinib (modulator); Tepotinib (modulator); Cabozantinib (inhibitor); Amivantamab; Crizotinib (modulator)
Phase 3: RG3638 (modulator); Savolitinib (inhibitor); Beperminogene perplasmid (modulator); Tivantinib (inhibitor)
Phase 2/3: MGCD516 (inhibitor); MGCD516 (inhibitor)
Phase 2: LY-2875358; SAR-125844 (inhibitor); Emibetuzumab (inhibitor); AMG 337 (modulator); AMG 208 (modulator); HM-5016504 (inhibitor); Telisotuzumab vedotin; APL-101; CMX-2043 (modulator); LY2801653 (modulator); XL880 (modulator)
Phase 1/2: ChronSeal (inhibitor); Anti-C-met CAR-T cells (car-t-cell-therapy); BMS-777607 (inhibitor); Sym015 (inhibitor); MK-2461 (inhibitor)
Phase 1: REGN5093; PF-4217903 (inhibitor); ABBV-399 (inhibitor); CBT-101 (inhibitor); MK-8033 (inhibitor); Autologous T Cells Expressing MET scFv CAR (car-t-cell-therapy); ABT-700 (modulator); Hepapoietin (inhibitor); EMD-1204831 (inhibitor); JNJ-38877605 (inhibitor); SGX523 (inhibitor); TR1801-ADC; LY3164530 (modulator); C-Met/PD-L1 CAR-T Cell (car-t-cell-therapy(dual specific)); E-7050 (modulator); XL092; BPI-9016 M; AZD9592; TPX-0022; RXDX-106; Altiratinib (inhibitor)
Preclinical: Mteron-F1 (stimulator); NPS-1034
Investigative: ALD-805; PHA-665752 (inhibitor); APS-3010 (inhibitor); LA-480; Anti-cMET mab (inhibitor); AM7 (inhibitor); mab 224G11; TP-801 (inhibitor); SU11274 (inhibitor); PF-00614435 (inhibitor); CMET Avimer polypeptides (inhibitor); PRS-110 (inhibitor); 1-benzyl-1H-pyrrolo[3,2-b]pyridine (inhibitor); RP-1040 (inhibitor); BAY-85-3474 (inhibitor); GE-137 (modulator); 3-(phenylsulfonyl)-1H-pyrrolo[2,3-b]pyridine (inhibitor); 1-(2-nitrophenethyl)-1H-pyrrolo[3,2-b]pyridine (inhibitor); ALD-806; 1-(phenylsulfonyl)-1H-pyrrolo[3,2-b]pyridine (inhibitor); DP-3590 (inhibitor); HuMax-cMet; YH013; PMID24210504C1o (inhibitor); PMID21123062C27 (inhibitor); PMID21967808CR-16 (inhibitor); BMS-536924 (inhibitor)
